Organism: Homo sapiens
Source: Gene Ontology annotations
Aspect: molecular function
Evidence codes: IBA biological aspect of ancestor; IDA direct assay; IEA electronic annotation; IGI genetic interaction; IMP mutant phenotype; TAS traceable author statement

Genes annotated directly (13):
- ESYT1 (extended synaptotagmin 1): enables, IDA PMID:30093493
- ABCA1 (ATP binding cassette subfamily A member 1): enables, IGI with APOA1, APOE (has target start location cytoplasmic side of plasma membrane; has target end location external side of plasma membrane; part of phospholipid efflux) PMID:28373057; IEA
- PITPNB: enables, IDA (part of retrograde vesicle-mediated transport, Golgi to endoplasmic reticulum; has input 1,2-diacyl-sn-glycero-3-phosphocholine; has input 1-phosphatidyl-1D-myo-inositol(1-); has output 1,2-diacyl-sn-glycero-3-phosphocholine; has output 1-phosphatidyl-1D-myo-inositol(1-)) PMID:20332109
- VPS13C (vacuolar protein sorting 13 homolog C): enables, IBA
- VAT1 (vesicle amine transport 1): enables, IDA (has input 3-sn-phosphatidyl-L-serine(1-)) PMID:26394711; IDA PMID:32005660
- CETP: enables, IDA PMID:2833496
- PITPNC1: enables, IDA (part of phospholipid transport; part of 1-phosphatidyl-1D-myo-inositol 4,5-bisphosphate biosynthetic process; occurs in endoplasmic reticulum-plasma membrane contact site; has input 1-phosphatidyl-1D-myo-inositol(1-); has input 1,2-diacyl-sn-glycerol 3-phosphate(2-)) PMID:22822086
- ABCA7 (ATP binding cassette subfamily A member 7): enables, IGI with APOA1, APOE (has target start location cytoplasmic side of plasma membrane; has target end location external side of plasma membrane; part of phospholipid efflux) PMID:28373057; TAS; IEA
- VPS13D (vacuolar protein sorting 13 homolog D): enables, IBA
- VPS13A (vacuolar protein sorting 13 homolog A): enables, IBA
- PLTP: enables, IDA PMID:11013307; IDA PMID:19321130; IMP PMID:21515415; IDA PMID:29883800; 2 more
- MTTP: enables, IDA PMID:23475612; IDA PMID:26224785; IEA
- PITPNM1: enables, IDA (part of 1-phosphatidyl-1D-myo-inositol 4,5-bisphosphate metabolic process; occurs in endoplasmic reticulum-plasma membrane contact site; has input 1,2-diacyl-sn-glycerol 3-phosphate(2-); has output 1,2-diacyl-sn-glycerol 3-phosphate(2-)) PMID:26028218

Genes annotated directly: enables, TAS (5):
ABCB4, MFSD2A, OSBPL10, OSBPL5, OSBPL8

Further genes annotated to more specific terms (22):
- ABCA3 (ATP binding cassette subfamily A member 3)
- BLTP1
- CERT1 (ceramide transporter 1)
- CPTP
- GLTP
- GLTPD2
- NME4 (NME/NM23 nucleoside diphosphate kinase 4)
- OSBP (oxysterol binding protein)
- OSBPL11 (oxysterol binding protein like 11)
- OSBPL6 (oxysterol binding protein like 6)
- OSBPL9 (oxysterol binding protein like 9)
- PITPNA
- PLEKHA8 (pleckstrin homology domain containing A8)
- PLEKHA8P1 (pleckstrin homology domain containing A8 pseudogene 1)
- PRELID1 (PRELI domain containing 1)
- PRELID2 (PRELI domain containing 2)
- PRELID3A (PRELI domain containing 3A)
- PRELID3B (PRELI domain containing 3B)
- SCP2 (sterol carrier protein 2)
- STARD7
- TMEM63B (transmembrane protein 63B)
- TRIAP1 (TP53 regulated inhibitor of apoptosis 1)

GO term: phospholipid transfer activity
Removes a phospholipid from a membrane or a monolayer lipid particle, transports it through the aqueous phase while protected in a hydrophobic pocket, and brings it to an acceptor membrane or lipid particle.
Identifier: GO:0120014
Synonyms: phospholipid carrier activity
Parent terms: is a lipid transfer activity
Child terms with annotated genes: phosphatidylcholine transfer activity (8); sphingomyelin transfer activity (3); phosphatidylglycerol transfer activity (2); phosphatidylserine transfer activity (7); phosphatidylinositol-4-phosphate-cholesterol exchange activity (1); ceramide 1-phosphate transfer activity (7); phosphatidylethanolamine transfer activity (3); phosphatidic acid transfer activity (7)
